Transcription factor: HIC1 (HIC ZBTB transcriptional repressor 1)
Species: Homo sapiens
Database: ChEA3 tissue library, urinary
Content: genes co-expressed with the factor in samples of this tissue

Co-expressed genes (300):
GLI1, SCARF2, SLC26A10P, EMILIN1, PKDCC, PCOLCE, ADAMTS10, ADAMTS7, COL9A3, CD248, CACNA1G, TBX22, NFATC4, GNG8, NAB2, PLEKHA4, DPP6, GDNF, PLEKHG2, FOXC2, ADGRA2, SAMD11, LRRC4B, ARID5A, INAFM1,
RTL5, FBXL7, EVA1B, OLFML3, GFRA2, SSBP4, JUND, ERF, ISLR, DACT1, WDR86, RARA, CDC42EP5, DCHS1, NCKAP5L, IL11RA, COL6A2, NFATC1, DLG4, ADGRL1, GABRR1, HSPA12B, LCAT, COL21A1, IER5L,
MEIS2, RNF122, MFAP2, OXER1, GP1BB, EFEMP2, SMARCD3, RFX1, CCDC102A, OSBPL5, TSPYL2, DMPK, LTBP3, MTND6P25, ZBTB46, PRRT2, FNDC5, ADAM33, TAMALIN, SEPTIN5, APCDD1L, SMO, GPSM1, ALDH1A2, DAAM2,
LAG3, SSBP3, ROR1, SEMA6C, ST6GALNAC4P1, KRT8P13, ARHGEF40, PDGFRB, CCN4, AGER, TGFB1I1, MEIS1, TBKBP1, NR2F1, AC005776.1, PER1, NLGN2, FST, AC108448.2, MXRA8, BOC, SPACA6, SERPINH1, ZNF467, CLIP3,
MEIS3, DTX3, PCDHGC3, FZD1, FOXP4, SEMA4C, HOXD4, GATA5, HIF3A, MARK2P5, USP42, LRCH4, AFF3, INPPL1, COL6A1, SERTAD1, NXF1, ZNF423, LAMC3, ZNF362, NRXN2, AC009336.19, LRRC4C, CLIP2, TMEM200B,
ID3, TEAD2, ELN, ZSCAN18, EBF4, PTMS, EVL, TEAD3, PTK7, FAM171A2, NR2F2, TNS2, PPP1R12C, SHISA3, GPR173, SYNGAP1, ARHGEF17, GLI2, RELB, CXCL12, B4GALNT4, COL26A1, GPC3, ADAMTS15, PPP1R15A,
KANK4, COL16A1, ELFN1, GABBR1, CROCC, FBN3, HDAC5, FGD1, EGFL8, FAM193B, CYTH3, CXCR5, CDH9, CPAMD8, PRKD2, PTOV1, NPW, HOXD11, NPR2, SKI, TRIL, TCF7L1, HEPH, PDLIM7, TLE1,
ITGA9, LEF1, FHL3, CIC, MIDN, FOSB, CCDC8, CNN2, CERKL, NPHS1, IL1RAPL1, GRAMD1A, NTRK3, PKD1, ZNF618, TRO, PACS2, MAGED2, ZFP36, PHF1, FGFR1, CBLN2, MYO15B, NR4A1, KLHL22,
KDM6B, BRSK1, FIZ1, GS1-164F24.1, HRC, GTF2IRD2B, LTBP4, CLASRP, NCAM1, RP11-192B18.1, MEX3A, DUSP8, TCF25, MLLT1, GIGYF1, DMWD, SIX5, NYNRIN, PCED1A, MOXD1, RP11-1212A22.4, CYTH2, MAGED4B, IKZF4, PI4KAP2,
MEST, TMEM119, NISCH, KCNAB3, MATCAP1, EBF1, AC138969.4, DOC2B, RP11-510N19.2, GNL1, NECTIN2, WHRN, ATN1, NFKB2, C1orf198, WASH2P, MDK, SLC22A17, NPIPP1, CPXM1, SIN3B, FAM156B, NDN, CBARP, TSC2,
MAP2K7, NPIPA1, EMID1, ING1, RP11-2H8.4, CSRNP1, PRDM11, ZCCHC24, HOXD10, PEG3, PNMA8B, HOXC4, DRD4, OLFML1, FMOD, MIDEAS, PDCD7, ASXL1, CEP164, PCBP4, CRTC1, MYADM, LDB2, RP11-762B21.5, IQCN,
ADAMTS13, TESK1, RGL2, AC005077.8, GPX7, ROR2, RP11-793H13.10, WASH3P, SLC32A1, INTS15, SAMD1, RP11-631M6.2, PRSS50, H1-10, SCNN1D, MDFI, VASN, ISYNA1, IL3RA, YJU2B, MAN2C1, CACNA1C, HOXC10, HOXD9, CEACAM19
